Organism: Mus musculus
Source: Mouse Genome Informatics, Mammalian Phenotype annotations of single-gene genotypes

Genes whose perturbation gives this phenotype (1):
- Hoxa1 (homeobox A1): Hoxa1<tm3.1Mrc>/Hoxa1<tm3.1Mrc> PMID:21940751

Further genes annotated to more specific terms (4):
- Tulp4 (TUB like protein 4)
- Nsun2 (NOL1/NOP2/Sun domain family member 2)
- Brd2 (bromodomain containing 2)
- Gas2l2 (growth arrest-specific 2 like 2)

Phenotype: abnormal external carotid artery morphology
any structural anomaly of the terminal branch of the left or right common carotid artery which supplies oxygenated blood to the throat, neck glands, tongue, face, mouth, ear, scalp and dura mater of the meninges
Identifier: MP:0012731
Synonyms: abnormal external carotid morphology
Parent terms: is a abnormal carotid artery morphology
Child terms with annotated genes: abnormal external carotid artery origin (4)
